# lymphocyte proliferation

Organism: Homo sapiens
Source: miEAA, miRPathDB GO Biological process mature

microRNAs (15):
hsa-miR-126-3p, hsa-miR-145-5p, hsa-miR-146a-5p, hsa-miR-153-3p, hsa-miR-200a-3p, hsa-miR-21-5p, hsa-miR-214-3p, hsa-miR-223-3p, hsa-miR-28-5p, hsa-miR-324-3p, hsa-miR-34a-5p, hsa-miR-34b-5p, hsa-miR-451a, hsa-miR-5587-3p, hsa-miR-98-5p
